ZNF616 (zinc finger protein 616)
Homo sapiens, ChEA3 tissue library, fibroblast

Content: genes co-expressed with the factor in samples of this tissue

Co-expressed genes (300):
RP11-23E10.4, RPL21P126, RP11-648O15.1, CELP, PTGR2, RPL21P66, SPATS2, DYNLL1P7, RP11-367G18.2, FAM153CP, RGS22, IZUMO2, ARHGEF15, RCL1, C12orf43, CTD-3214H19.12, IZUMO1, IRAK1BP1, BTBD10P1, IPO7P2, CTC-539A10.7, RPL21P67, FADS6, PPEF1, RP11-203F10.6,
GNAI3, CTD-2550O8.5, ACBD7, AC073065.3, TCEAL3, RPS15AP11, SREK1IP1, GRIK4, THAP3, HVCN1, RFX4, USP9YP3, GLB1L3, USP48, ZNF219, AGBL1, RWDD4P1, NMUR1, HACE1, LYRM2, GPR160, RP11-492M23.2, SYK, SCIMP, FHIT,
EIF2AK2, ZNF350, TSEN54, CFAP184, CFHR1, FMC1, KCNJ16, RPL21P42, OLAH, NUFIP1P1, CTD-2090I13.3, C5AR2, TIMM23B, LRWD1, ATF4P3, PAFAH1B3, ZNF814, DNASE1L3, GNLY, RP11-390M11.1, ZDHHC24, DAND5, CTC-425K20.1, RPAIN, AC004953.1,
CIITA, CCDC198, RPL15P3, ZNF490, PBX1, FUT9, HAP1, GEMIN6, EBPL, SLC35G5, CCDC180, MRPL47, RBM20, RPL32P3, EIF1AX, ZNF8, ZNF684, SLC4A8, RPL21P131, CCDC144CP, RP11-339B9.1, SAMD10, SCNM1, NPY6RP, ANKRD11,
NPAT, IPO5P1, LRRD1, TMCC1, HOGA1, PLEKHD1, ZNF567, SLC19A3, ELAVL2, ZNF850, RCSD1, CYP2B6, RPL21P119, ATP5MF, RAB3IP, ZNF90, C19orf44, PLA2G2D, GTF2IP7, MTND4P30, ZNF876P, P2RX3, GPR82, USP28, NCKAP5,
RNF222, NACC2, KCNE3, CASP10, TUBB2BP1, TRMT10B, ELOVL7, PGA3, DZIP3, MYL12A, AC008565.1, SCARF1, IMMP1L, WDR89, SDK2, CMB9-22P13.1, STX7, MYCBPAP, LAT2, ADA2, GRM7, PAEP, LA16C-431H6.6, RP11-506B6.7, AUNIP,
UNGP1, TASOR, MMP24OS, SPN, CLIC4P1, AC013399.3, TARM1, MRPS31P5, RNF157, ST8SIA4, ZNF200, MFSD2B, AC005281.1, RP11-483G21.3, CRIPTO3, TMEM17, CCDC152, TESMIN, FUBP3, ZNF620, DNAJC16, PRSS27, PI4KAP1, PAAF1, UEVLD,
C3orf36, CLNK, OCLN, CASQ1, MYL10, NME6, FBXO15, P2RX4, FZD3, UFC1, FBXO27, COX6B2, SHCBP1L, RP11-737O24.3, HOOK2, AIPL1, ZSCAN18, IFT20, RP11-294O2.1, ZNF461, C2orf81, AACS, SELENBP1, CXCR2, COG7,
PWWP2A, PCDHA10, HYAL1, TCAM1P, SLC30A3, RNF141, TMEM40, BKGD, ASZ1, TTYH1, NPHS1, DPH1, RP11-226E21.4, NPAP1, HCAR1, CTC-454I21.3, CCDC90B, CTC-559E9.6, SMPD3, SVOP, TFB1M, EGFL8, ACTR3, ISG20L2, CFAP68,
ZNF431, ZNF526, ZNF724, SLAMF6, RDH13, PPA2, NTRK3, CNOT4, RP11-401G5.1, C8orf76, EXPH5, SUN3, RP11-307A17.2, ETFB, ZNF43, NDUFAF8, HSP90AB7P, AC013474.4, RNF125, UBXN11, EMC3-AS1, PPP3CB, MT-CYB, PXMP4, PLA2G2C,
TTC22, ZNF714, COL9A1, KLK2, LDHBP1, SLC25A30, RP11-77H9.1, SPA17, SERPINA10, PIGR, FRMPD1, CRLF3, FBXO24, MRPS10, CNOT10, KIAA0319, MEFV, RP11-44D5.1, PLIN5, SLFN12L, KCTD1, MTND2P12, MTCO3P21, FBXO40, CHST6,
CHST9, PRKAA2, ABCA13, ZNF611, RP11-680E19.1, ZNF264, TMC4, TMF1P1, SEC14L6, MYO18A, PRORSD1P, ZNF674, ATF7IP2, CORO2A, SWSAP1, AC129778.2, LRRC8B, VHL, TMEM191C, SPATA31A7, HSD17B13, PTGES3L, BCL2L15, OTUD6A, CD84
